microRNA set: Zfp65
Species: Mus musculus
Database: miEAA, miRTarBase mature

microRNAs (6):
mmu-miR-1931 mmu-miR-2861 mmu-miR-3086-3p mmu-miR-3091-3p mmu-miR-452-5p mmu-miR-692
